Organism: Homo sapiens
Source: Human Phenotype Ontology gene annotations

Genes with this phenotype in their diseases (4):
- ATR (ATR checkpoint kinase): Seckel syndrome 1 (OMIM:210600)
- RBM10 (RNA binding motif protein 10): TARP syndrome (ORPHA:2886, occasional)
- AFF4 (ALF transcription elongation factor 4): Cognitive impairment-coarse facies-heart defects-obesity-pulmonary involvement-short stature-skeletal dysplasia syndrome (ORPHA:444077, occasional)
- COL2A1 (collagen type II alpha 1 chain): spondylometaphyseal dysplasia Algerian type (OMIM:184253)

Phenotype: Hypoplasia of proximal radius
Proximal radial shortening owing to a congenital defect of development.
Identifier: HP:0006434
Synonyms: Proximal radial shortening
Parent terms: is a Hypoplasia of the radius
